Transcription factor: TEAD1 (TEA domain transcription factor 1) (part 2 of 4)
Species: Homo sapiens
Database: TFLink, small- and large-scale evidence

Targets, continued:
E2F8, E4F1, EAF1, EAPP, EARS2, EBAG9, EBF4, EBNA1BP2, ECD, ECE1, ECE2, ECEL1, ECH1, ECHDC1, ECHDC3, ECI1, ECI2, ECSCR, ECSIT, ECT2, EDA2R, EDAR, EDARADD, EDC3, EDC4,
EDEM1, EDEM2, EDF1, EDIL3, EDN1, EDN2, EDNRA, EDRF1, EEA1, EED, EEF1A1, EEF1A2, EEF1AKMT1, EEF1AKMT2, EEF1AKMT3, EEF1AKMT4, EEF1AKMT4-ECE2, EEF1B2, EEF1D, EEF1E1, EEF1G, EEF2, EEF2K, EEF2KMT, EEFSEC,
EEIG1, EEPD1, EFCAB10, EFCAB13, EFCAB14, EFCAB6, EFCAB7, EFEMP1, EFEMP2, EFHB, EFHC1, EFHD1, EFHD2, EFL1, EFNA1, EFNA3, EFNA5, EFNB1, EFNB3, EFR3A, EFR3B, EFTUD2, EGF, EGFLAM, EGFR,
EGLN2, EGLN3, EGR2, EHBP1, EHBP1L1, EHD1, EHD2, EHD3, EHD4, EHF, EHHADH, EHMT1, EHMT2, EI24, EID1, EID2, EID2B, EIF1, EIF1AD, EIF1B, EIF2A, EIF2AK1, EIF2AK2, EIF2AK3, EIF2AK4,
EIF2B1, EIF2B2, EIF2B3, EIF2B4, EIF2B5, EIF2D, EIF2S1, EIF2S2, EIF2S3, EIF3A, EIF3B, EIF3D, EIF3E, EIF3F, EIF3G, EIF3H, EIF3J, EIF3L, EIF3M, EIF4A1, EIF4A2, EIF4A3, EIF4B, EIF4E, EIF4E2,
EIF4E3, EIF4EBP1, EIF4EBP2, EIF4ENIF1, EIF4G1, EIF4G2, EIF4H, EIF5, EIF5A, EIF5A2, EIF5B, EIPR1, ELAC1, ELAC2, ELANE, ELAPOR1, ELAVL1, ELF1, ELF2, ELF3, ELF4, ELFN2, ELK3, ELK4, ELL,
ELL2, ELL3, ELMO1, ELMO2, ELMO3, ELMOD1, ELMOD2, ELMOD3, ELN, ELOA, ELOB, ELOC, ELOF1, ELOVL1, ELOVL3, ELOVL4, ELOVL5, ELOVL6, ELOVL7, ELP1, ELP2, ELP3, ELP4, ELP5, ELP6,
EMB, EMC1, EMC10, EMC3, EMC4, EMC6, EMC7, EMC8, EMCN, EMD, EME1, EME2, EMG1, EMID1, EMILIN1, EMILIN2, EML1, EML2, EML3, EML4, EML5, EML6, EMP1, EMP2, EMP3,
EMSY, EMX1, ENAH, ENC1, ENDOD1, ENDOG, ENDOV, ENG, ENGASE, ENKD1, ENKUR, ENO1, ENO2, ENO3, ENO4, ENOPH1, ENOSF1, ENOX1, ENOX2, ENPEP, ENPP1, ENPP2, ENPP3, ENPP5, ENPP7,
ENSA, ENTPD1, ENTPD2, ENTPD5, ENTPD6, ENTR1, ENTREP1, ENTREP2, ENTREP3, ENY2, EOGT, EOLA1, EOLA2, EP300, EP400P1, EPAS1, EPB41L1, EPB41L2, EPB41L3, EPB41L4A, EPB41L4B, EPB41L5, EPB42, EPC1, EPC2,
EPCAM, EPDR1, EPHA1, EPHA2, EPHA4, EPHA6, EPHB1, EPHB3, EPHB4, EPHB6, EPHX1, EPHX2, EPHX3, EPM2A, EPM2AIP1, EPN1, EPN2, EPN3, EPO, EPOR, EPPK1, EPRS1, EPS15, EPS15L1, EPS8,
EPS8L1, EPS8L2, EQTN, ERAL1, ERAP1, ERAP2, ERBB2, ERBB3, ERBB4, ERBIN, ERC1, ERC2, ERCC1, ERCC2, ERCC3, ERCC5, ERCC6, ERCC6L2, ERCC8, EREG, ERF, ERG, ERG28, ERGIC1, ERGIC2,
ERGIC3, ERH, ERI1, ERI2, ERI3, ERICH1, ERICH3, ERICH6, ERICH6B, ERLEC1, ERLIN1, ERLIN2, ERLN, ERMAP, ERMARD, ERMP1, ERN1, ERN2, ERO1A, ERP27, ERP29, ERP44, ERRFI1, ERV3-1, ERVK3-1,
ERVMER34-1, ERVV-2, ESAM, ESCO1, ESCO2, ESD, ESF1, ESPL1, ESPN, ESPNL, ESR1, ESR2, ESRP1, ESRP2, ESRRA, ESRRG, ESS2, ESYT1, ESYT2, ESYT3, ETAA1, ETF1, ETFA, ETFB, ETFBKMT,
ETFDH, ETFRF1, ETNK1, ETNK2, ETNPPL, ETS1, ETS2, ETV1, ETV3, ETV4, ETV5, ETV6, EVA1A, EVA1B, EVA1C, EVI5, EVI5L, EVL, EVPL, EVPLL, EVX1, EWSR1, EXD1, EXD2, EXD3,
EXO1, EXOC1, EXOC2, EXOC3L1, EXOC3L4, EXOC4, EXOC5, EXOC6, EXOC6B, EXOC7, EXOC8, EXOG, EXOSC1, EXOSC10, EXOSC3, EXOSC4, EXOSC5, EXOSC6, EXOSC7, EXOSC8, EXOSC9, EXPH5, EXT1, EXT2, EXTL1,
EXTL2, EXTL3, EYA1, EYA2, EYA3, EYS, EZH1, EZH2, EZR, F10, F11, F11R, F12, F13A1, F13B, F2, F2RL1, F2RL3, F3, F7, FA2H, FAABTP, FAAH, FAAH2, FAAP100,
FAAP20, FAAP24, FABP1, FABP3, FABP5, FADS1, FADS2, FAF1, FAF2, FAH, FAHD1, FAHD2A, FAIM, FAIM2, FAM107A, FAM107B, FAM110A, FAM110C, FAM111A, FAM111B, FAM114A2, FAM117A, FAM117B, FAM120A, FAM120AOS,
FAM120B, FAM120C, FAM131A, FAM133B, FAM135A, FAM135B, FAM13A, FAM13B, FAM13C, FAM149A, FAM149B1, FAM156A, FAM161A, FAM161B, FAM162A, FAM167A, FAM168A, FAM168B, FAM169A, FAM171A2, FAM171B, FAM174B, FAM174C, FAM177A1, FAM178B,
FAM181A, FAM182B, FAM184A, FAM185A, FAM186A, FAM187A, FAM193A, FAM193B, FAM199X, FAM204A, FAM20B, FAM20C, FAM216A, FAM217B, FAM219B, FAM220A, FAM222A, FAM222B, FAM227A, FAM227B, FAM228B, FAM229B, FAM234A, FAM234B, FAM237A,
FAM241B, FAM25A, FAM25C, FAM25G, FAM3B, FAM3C, FAM43A, FAM47E, FAM50A, FAM50B, FAM53A, FAM53B, FAM76A, FAM76B, FAM78A, FAM81A, FAM86B1, FAM89A, FAM89B, FAM91A1, FAM9A, FAM9B, FAN1, FANCA, FANCB,
FANCC, FANCD2, FANCD2OS, FANCG, FANCI, FANCL, FANCM, FANK1, FAP, FAR1, FAR2, FARP1, FARP2, FARS2, FARSA, FAS, FASN, FASTK, FASTKD1, FASTKD2, FASTKD3, FASTKD4, FASTKD5, FAT1, FAT2,
FAT3, FAT4, FATE1, FAU, FAXC, FAXDC2, FBF1, FBH1, FBL, FBLL1, FBLN1, FBLN5, FBLN7, FBN3, FBP2, FBRS, FBRSL1, FBXL12, FBXL13, FBXL14, FBXL16, FBXL17, FBXL18, FBXL19, FBXL2,
FBXL20, FBXL3, FBXL5, FBXL6, FBXL8, FBXL9P, FBXO10, FBXO11, FBXO15, FBXO16, FBXO17, FBXO2, FBXO21, FBXO22, FBXO24, FBXO27, FBXO30, FBXO31, FBXO32, FBXO33, FBXO34, FBXO36, FBXO38, FBXO4, FBXO41,
FBXO42, FBXO44, FBXO45, FBXO46, FBXO47, FBXO48, FBXO5, FBXO6, FBXO7, FBXO8, FBXO9, FBXW11, FBXW2, FBXW5, FBXW7, FBXW8, FBXW9, FCAMR, FCF1, FCGRT, FCHO1, FCHO2, FCHSD1, FCHSD2, FCN3,
FCRL5, FCRLB, FCSK, FDFT1, FDPS, FDX2, FDXACB1, FDXR, FEM1A, FEM1B, FEN1, FER, FERMT1, FERMT2, FERMT3, FERRY3, FEZ2, FEZF1, FFAR4, FGA, FGB, FGD3, FGD4, FGD5, FGD6,
FGF1, FGF11, FGF14, FGF21, FGF22, FGF4, FGF5, FGF7, FGFBP3, FGFR1, FGFR1OP2, FGFR2, FGFR3, FGFR4, FGFRL1, FGGY, FGL1, FH, FHAD1, FHIP1A, FHIP1B, FHL2, FHL3, FHOD1, FIBCD1,
FIBP, FIGN, FIGNL1, FILIP1, FILIP1L, FIMP1, FIP1L1, FIRRM, FIS1, FITM2, FIZ1, FJX1, FKBP10, FKBP11, FKBP14, FKBP15, FKBP1A, FKBP1B, FKBP2, FKBP3, FKBP4, FKBP5, FKBP7, FKBP8, FKBP9,
FKBPL, FKRP, FKSG59, FKTN, FLCN, FLI1, FLII, FLNA, FLNB, FLNC, FLOT1, FLOT2, FLRT2, FLRT3, FLT1, FLT3, FLT3LG, FLVCR1, FLVCR2, FLYWCH1, FLYWCH2, FMN1, FMNL1, FMNL2, FMNL3,
FMO1, FMO4, FMO5, FMR1, FNBP1, FNBP1L, FNBP4, FNDC1, FNDC3A, FNDC3B, FNDC5, FNDC7, FNIP2, FNTA, FNTB, FOCAD, FOLH1, FOLR1, FOS, FOSB, FOSL1, FOSL2, FOXA1, FOXA2, FOXA3,
FOXF1, FOXJ1, FOXJ2, FOXJ3, FOXK2, FOXM1, FOXN2, FOXN3, FOXO1, FOXO3, FOXO4, FOXO6, FOXP1, FOXP2, FOXP4, FOXRED1, FOXRED2, FPGS, FPR1, FPR2, FRA10AC1, FRAS1, FRAT1, FRAT2, FREM2,
FREY1, FRG1, FRK, FRMD1, FRMD3, FRMD4A, FRMD4B, FRMD5, FRMD6, FRMD7, FRMD8, FRRS1, FRS2, FRS3, FRYL, FSAF1, FSBP, FSCN1, FSD1, FSIP1, FST, FSTL3, FSTL5, FTCD, FTCDNL1,
FTH1, FTL, FTO, FTSJ1, FTSJ3, FUBP1, FUBP3, FUCA1, FUCA2, FUNDC1, FUNDC2, FUOM, FURIN, FUS, FUT1, FUT3, FUT5, FUT6, FUT8, FUZ, FXN, FXR1, FXR2, FXYD1, FXYD2,
FXYD3, FXYD5, FXYD6, FYCO1, FYN, FYRD1, FYTTD1, FZD1, FZD2, FZD4, FZD5, FZD6, FZD7, FZD9, FZR1, G2E3, G3BP1, G3BP2, G6PC1, G6PC3, G6PD, GAA, GAB1, GAB2, GABARAP,
GABARAPL1, GABARAPL2, GABBR2, GABPA, GABPB1, GABPB2, GABRA5, GABRB1, GABRB3, GABRE, GAD1, GADD45A, GADD45B, GADD45G, GADD45GIP1, GADL1, GAK, GAL3ST1, GALC, GALE, GALK1, GALK2, GALM, GALNS, GALNT1,
GALNT10, GALNT11, GALNT12, GALNT13, GALNT17, GALNT18, GALNT2, GALNT3, GALNT4, GALNT6, GALNT9, GALNTL5, GALNTL6, GALR2, GALT, GAN, GANAB, GANC, GAPDH, GAPVD1, GAR1, GARIN1B, GARIN2, GARIN3, GARIN5A,
GARNL3, GARRE1, GARS1, GART, GAS1, GAS2, GAS2L1, GAS2L3, GAS7, GASK1A, GASK1B, GATA2, GATA3, GATA4, GATA6, GATAD1, GATAD2A, GATAD2B, GATB, GATC, GATD1, GATM, GBA1, GBE1, GBF1,
GBP1, GBP2, GBP3, GBP5, GBP6, GBX1, GCA, GCAT, GCC1, GCC2, GCDH, GCFC2, GCH1, GCHFR, GCK, GCKR, GCLC, GCLM, GCN1, GCNT1, GCNT2, GCNT3, GCSH, GDA, GDAP1,
GDAP2, GDE1, GDF15, GDF5, GDF6, GDF9, GDI1, GDI2, GDPD1, GDPD4, GDPD5, GDPGP1, GEM, GEMIN2, GEMIN4, GEMIN5, GEMIN6, GEMIN7, GEMIN8, GEN1, GET1, GET3, GET4, GFAP, GFER,
GFI1, GFI1B, GFM1, GFM2, GFOD1, GFOD2, GFPT1, GFPT2, GFRA1, GFRA2, GFUS, GFY, GGA1, GGA2, GGA3, GGACT, GGCT, GGCX, GGH, GGN, GGNBP2, GGPS1, GGT1, GGT6, GGT7,
GGTLC1, GGTLC2, GHDC, GHITM, GHR, GHRHR, GHRL, GID4, GID8, GIGYF1, GIGYF2, GIN1, GINM1, GINS1, GINS2, GINS3, GINS4, GIPC1, GIPC2, GIPC3, GIPR, GIT1, GIT2, GJA3, GJA5,
GJB1, GJB3, GJB6, GJB7, GJC1, GK, GK5, GLB1, GLB1L, GLB1L2, GLCCI1, GLCE, GLDC, GLDN, GLE1, GLG1, GLI1, GLI2, GLI3, GLI4, GLIPR1, GLIPR1L1, GLIPR1L2, GLIPR2, GLIS1,
GLIS3, GLMN, GLMP, GLO1, GLOD4, GLP1R, GLRA1, GLRA2, GLRA3, GLRB, GLRX, GLRX2, GLRX3, GLRX5, GLS2, GLT8D1, GLT8D2, GLTP, GLTPD2, GLUD1, GLUL, GLYATL1, GLYATL3, GLYCTK, GLYR1,
GM2A, GMCL1, GMDS, GMEB1, GMEB2, GMFB, GMFG, GMIP, GMNC, GMNN, GMPPA, GMPPB, GMPR2, GMPS, GNA11, GNA12, GNA13, GNAI1, GNAI2, GNAI3, GNAL, GNAQ, GNAS, GNAT2, GNAT3,
GNB1, GNB1L, GNB2, GNB4, GNB5, GNE, GNG11, GNG12, GNG4, GNG5, GNG7, GNGT1, GNGT2, GNL1, GNL2, GNL3, GNPAT, GNPDA1, GNPDA2, GNPNAT1, GNPTAB, GNPTG, GNS, GOLGA1, GOLGA2,
GOLGA3, GOLGA4, GOLGA5, GOLGA7, GOLGA8A, GOLGA8B, GOLGB1, GOLIM4, GOLM1, GOLM2, GOLPH3, GOLT1A, GON4L, GOPC, GORAB, GORASP1, GORASP2, GOSR1, GOSR2, GOT1, GOT2, GP2, GPA33, GPAA1, GPALPP1,
GPAM, GPANK1, GPAT3, GPAT4, GPATCH11, GPATCH2, GPATCH3, GPATCH4, GPATCH8, GPBP1, GPBP1L1, GPC1, GPC2, GPC5, GPC6, GPD1L, GPD2, GPER1, GPHA2, GPHN, GPHRA, GPHRB, GPI, GPM6B, GPN1,
GPN3, GPNMB, GPR107, GPR108, GPR137, GPR137B, GPR137C, GPR146, GPR148, GPR149, GPR156, GPR157, GPR158, GPR160, GPR162, GPR17, GPR19, GPR21, GPR3, GPR35, GPR37, GPR37L1, GPR39, GPR4, GPR45,
GPR55, GPR6, GPR78, GPR85, GPR87, GPRC5A, GPRC5B, GPRC5C, GPRIN2, GPS1, GPS2, GPSM1, GPSM3, GPT, GPT2, GPX4, GPX8, GRAMD1A, GRAMD1B, GRAMD1C, GRAMD2A, GRAMD2B, GRAMD4, GRAP2, GRB10,
GRB14, GRB2, GRB7, GREB1, GREB1L, GREM1, GREM2, GREP1, GRHL1, GRHL2, GRHL3, GRHPR, GRIA2, GRIA4, GRID2, GRIFIN, GRIK2, GRIK4, GRIK5, GRIN2A, GRIN2C, GRINA, GRIP1, GRIP2, GRIPAP1,
GRK2, GRK3, GRK4, GRK5, GRK6, GRM1, GRM2, GRM3, GRM4, GRM8, GRN, GRPEL1, GRPEL2, GRPR, GRSF1, GRWD1, GRXCR2, GSAP, GSDMC, GSDMD, GSDME, GSE1, GSG1, GSG1L, GSK3A,
GSK3B, GSKIP, GSN, GSPT1, GSR, GSS, GSTA1, GSTA2, GSTA4, GSTA5, GSTCD, GSTK1, GSTO1, GSTO2, GSTP1, GSTZ1, GSX1, GSX2, GTF2A1, GTF2B, GTF2E1, GTF2E2, GTF2F1, GTF2F2, GTF2H1,
GTF2H2C, GTF2H3, GTF2H4, GTF2H5, GTF2I, GTF2IRD1, GTF2IRD2, GTF2IRD2B, GTF3A, GTF3C1, GTF3C2, GTF3C3, GTF3C4, GTF3C5, GTF3C6, GTPBP1, GTPBP10, GTPBP2, GTPBP3, GTPBP4, GTPBP6, GTPBP8, GTSE1, GTSF1, GTSF1L,
GUCA2A, GUCA2B, GUCD1, GUF1, GUK1, GULP1, GUSB, GVQW3, GXYLT1, GYG1, GYG2, GYS1, GZF1, H1-0, H1-10, H1-2, H1-4, H1-8, H2AC11, H2AC18, H2AC20, H2AC21, H2AC25, H2AC4, H2AC6,
H2AC7, H2AJ, H2AX, H2AZ1, H2AZ2, H2BC11, H2BC15, H2BC17, H2BC21, H2BC26, H2BC4, H2BC5, H3-3A, H3C1, H4C1, H4C7, H6PD, HAAO, HABP2, HACD1, HACD2, HACD3, HACE1, HACL1, HACL2,
HADH, HADHA, HADHB, HAGH, HAGHL, HAL, HAPLN1, HAPSTR1, HARBI1, HARS2, HAS2, HAS3, HASPIN, HAT1, HAUS1, HAUS2, HAUS4, HAUS5, HAUS6, HAUS8, HAVCR1, HAVCR2, HAX1, HBP1, HBS1L,
HCAR1, HCAR3, HCFC1, HCFC2, HCN3, HCST, HDAC1, HDAC10, HDAC11, HDAC2, HDAC3, HDAC4, HDAC5, HDAC6, HDAC7, HDAC8, HDAC9, HDDC2, HDDC3, HDGF, HDGFL2, HDGFL3, HDHD2, HDHD3, HDHD5,
HDIP1, HDLBP, HEATR1, HEATR3, HEATR4, HEATR5A, HEATR5B, HEATR6, HEBP1, HEBP2, HECTD1, HECTD2, HECTD3, HECTD4, HECW2, HEG1, HELB, HELLS, HELQ, HELZ, HEMK1, HEMK2, HEPHL1, HERC1, HERC2,
HERC3, HERC4, HERC5, HERC6, HERPUD1, HERPUD2, HES1, HES2, HES4, HES5, HESX1, HEXA, HEXB, HEXD, HEXIM1, HEXIM2, HEY1, HEYL, HGD, HGFAC, HGH1, HGS, HGSNAT, HHAT, HHATL,
HHLA2, HIBADH, HIBCH, HID1, HIF1A, HIF1AN, HIF3A, HIGD1A, HIGD2A, HIGD2B, HIKESHI, HILPDA, HINFP, HINT2, HINT3, HIP1, HIP1R, HIPK1, HIPK3, HIRA, HIRIP3, HIVEP1, HIVEP2, HIVEP3, HJURP,
HJV, HK1, HK2, HK3, HKDC1, HLA-B, HLA-DMA, HLA-DOA, HLA-DOB, HLA-DPA1, HLA-DRB1, HLA-F, HLCS, HLF, HLTF, HM13, HMBOX1, HMBS, HMCES, HMCN1, HMCN2, HMG20A, HMG20B, HMGA1, HMGA2,
HMGB1, HMGB2, HMGCL, HMGCR, HMGCS1, HMGN1, HMGN2, HMGN3, HMGN4, HMGN5, HMGXB3, HMGXB4, HMMR, HMOX1, HMOX2, HMSD, HNF1A, HNF4G, HNMT, HNRNPA0, HNRNPA1, HNRNPA2B1, HNRNPA3, HNRNPAB, HNRNPC,
HNRNPD, HNRNPDL, HNRNPF, HNRNPH1, HNRNPH3, HNRNPK, HNRNPL, HNRNPLL, HNRNPM, HNRNPU, HNRNPUL1, HNRNPUL2, HNRNPUL2-BSCL2, HOMER1, HOMER2, HOMER3, HOMEZ, HOOK1, HOOK2, HOPX, HOXA1, HOXA10, HOXA13, HOXA4, HOXA5,
HOXA6, HOXA9, HOXB2, HOXB3, HOXB6, HOXB7, HOXC10, HOXC12, HOXC13, HOXC4, HOXC5, HOXC6, HOXC8, HOXC9, HOXD8, HP, HP1BP3, HPCA, HPCAL1, HPCAL4, HPD, HPF1, HPN, HPR, HPRT1,
HPS1, HPS3, HPS4, HPS5, HPS6, HPX, HR, HRAS, HRC, HRCT1, HRG, HRH1, HRH3, HROB, HS1BP3, HS2ST1, HS3ST1, HS3ST2, HS3ST3B1, HS6ST1, HS6ST2, HSBP1, HSBP1L1, HSCB, HSD11B1L,
HSD11B2, HSD17B1, HSD17B10, HSD17B11, HSD17B12, HSD17B14, HSD17B2, HSD17B4, HSD17B6, HSD17B7, HSD3B7, HSDL1, HSDL2, HSF1, HSF2BP, HSF4, HSH2D, HSP90AA1, HSP90AB1, HSP90B1, HSPA12A, HSPA13, HSPA14, HSPA1A, HSPA1B,
HSPA1L, HSPA2, HSPA4, HSPA4L, HSPA5, HSPA6, HSPA8, HSPA9, HSPB1, HSPB2, HSPB2-C11orf52, HSPB3, HSPB6, HSPB7, HSPB8, HSPB9, HSPBAP1, HSPBP1, HSPD1, HSPE1, HSPE1-MOB4, HSPG2, HSPH1, HTATIP2, HTATSF1,
HTD2, HTR1A, HTR1D, HTR3E, HTR5A, HTR6, HTR7, HTRA2, HTT, HUS1, HYAL2, HYAL3, HYAL4, HYCC1, HYCC2, HYI, HYKK, HYLS1, HYOU1, HYPK, IAH1, IARS1, IBA57, IBTK, ICA1,
ICAM1, ICAM3, ICAM5, ICE1, ICE2, ICMT, ID1, ID2, ID3, ID4, IDE, IDH1, IDH2, IDH3A, IDH3B, IDH3G, IDI1, IDO1, IDUA, IER2, IER3, IER3IP1, IER5, IER5L, IFFO1,
IFFO2, IFI16, IFI27L1, IFI30, IFI35, IFI44L, IFI6, IFIH1, IFIT1, IFIT2, IFIT3, IFITM10, IFITM2, IFITM3, IFNAR1, IFNAR2, IFNGR1, IFNGR2, IFNK, IFNLR1, IFRD1, IFRD2, IFT122, IFT140, IFT20,
IFT22, IFT25, IFT38, IFT43, IFT46, IFT56, IFT70A, IFT70B, IFT74, IFT80, IFT88, IFTAP, IGDCC3, IGDCC4, IGF1R, IGF2, IGF2BP2, IGF2BP3, IGF2R, IGFALS, IGFBP2, IGFBP3, IGFBP4, IGFBP5, IGFBP6,
IGFBP7, IGFL3, IGFL4, IGFN1, IGHE, IGHMBP2, IGHV4-34, IGKC, IGKV6D-41, IGLV1-36, IGLV1-51, IGLV9-49, IGSF1, IGSF23, IGSF3, IGSF8, IGSF9, IK, IKBIP, IKBKB, IKBKE, IKBKG, IKZF2, IKZF3, IKZF4,
IKZF5, IL10RB, IL11, IL11RA, IL12A, IL13RA1, IL15, IL15RA, IL16, IL17B, IL17C, IL17D, IL17RA, IL17RB, IL17RD, IL17RE, IL18, IL18R1, IL19, IL1A, IL1B, IL1R1, IL1R2, IL1RAP, IL1RAPL1,
IL1RAPL2, IL1RN, IL20, IL20RA, IL22RA1, IL23A, IL24, IL31RA, IL32, IL33R, IL34, IL36R, IL36RN, IL40, IL4I1, IL4R, IL5, IL5RA, IL6, IL6R, IL6ST, IL7, IL7R, ILF2, ILF3,
ILK, ILKAP, IMMP2L, IMMT, IMP3, IMP4, IMPA1, IMPA2, IMPACT, IMPDH1, IMPDH2, IMPG1, INAFM1, INAFM2, INAVA, INCA1, INCENP, INF2, ING1, ING2, ING3, ING4, ING5, INHA, INHBA,
INHBE, INKA1, INKA2, INMT, INMT-MINDY4, INO80, INO80B, INO80B-WBP1, INO80C, INO80D, INO80E, INPP1, INPP4A, INPP4B, INPP5A, INPP5B, INPP5D, INPP5F, INPP5J, INPP5K, INPPL1, INS-IGF2, INSIG1, INSIG2, INSR,
INSRR, INTS1, INTS10, INTS11, INTS12, INTS13, INTS14, INTS15, INTS2, INTS3, INTS5, INTS6, INTS6L, INTS7, INTS8, INTS9, INTU, IP6K1, IP6K2, IPMK, IPO11, IPO13, IPO4, IPO5, IPO8,
IPO9, IPPK, IQANK1, IQCB1, IQCE, IQCF5, IQCH, IQCK, IQCN, IQGAP1, IQGAP2, IQGAP3, IQSEC1, IQSEC2, IQUB, IRAG1, IRAG2, IRAK1, IRAK1BP1, IREB2, IRF1, IRF2, IRF2BP1, IRF2BP2, IRF2BPL,
IRF3, IRF4, IRF6, IRF7, IRF8, IRF9, IRGQ, IRS1, IRS2, IRX2, IRX2-DT, IRX3, IRX4, ISCA1, ISCA2, ISCU, ISG15, ISG20, ISG20L2, ISL2, ISLR2, ISM2, ISOC1, ISOC2, IST1,
ISX, ISY1, ISYNA1, ITCH, ITFG1, ITFG2, ITGA1, ITGA11, ITGA2, ITGA2B, ITGA3, ITGA5, ITGA6, ITGA7, ITGA9, ITGAE, ITGAL, ITGAV, ITGB1, ITGB1BP1, ITGB2, ITGB3BP, ITGB4, ITGB5, ITGB6,
ITGB8, ITGBL1, ITIH1, ITIH3, ITIH4, ITIH5, ITK, ITM2B, ITM2C, ITPA, ITPK1, ITPKA, ITPKC, ITPR1, ITPR2, ITPR3, ITPRID1, ITPRID2, ITPRIP, ITPRIPL2, ITSN1, ITSN2, IVD, IVL, IWS1,
IYD, IZUMO4, JADE1, JADE2, JADE3, JAG1, JAK1, JAK2, JAK3, JAKMIP1, JAML, JARID2, JAZF1, JCHAIN, JDP2, JKAMP, JMJD1C, JMJD4, JMJD6, JMJD8, JMY, JOSD1, JOSD2, JPH1, JPH2,
JPT1, JPT2, JRK, JRKL, JSRP1, JTB, JUN, JUNB, JUND, JUP, KAAG1, KALRN, KANK1, KANK2, KANK3, KANK4, KANSL1, KANSL1L, KANSL2, KANSL3, KARS1, KAT14, KAT2A, KAT2B, KAT5,
KAT6A, KAT6B, KAT7, KAT8, KATNA1, KATNAL1, KATNAL2, KATNB1, KATNBL1, KAZALD1, KAZN, KBTBD2, KBTBD3, KBTBD4, KBTBD6, KBTBD7, KBTBD8, KCMF1, KCNAB1, KCNAB2, KCNB1, KCNC1, KCNC3, KCNC4, KCND1,
KCND2, KCND3, KCNE2, KCNE4, KCNF1, KCNG3, KCNH1, KCNH3, KCNH5, KCNH6, KCNIP2, KCNIP4, KCNJ10, KCNJ11, KCNJ13, KCNJ2, KCNJ3, KCNJ4, KCNJ5-AS1, KCNJ6, KCNJ8, KCNJ9, KCNK1, KCNK12, KCNK15,
KCNK2, KCNK3, KCNK6, KCNK7, KCNMA1, KCNN1, KCNN2, KCNN3, KCNN4, KCNQ1, KCNQ2, KCNQ4, KCNQ5, KCNS3, KCNT2, KCTD1, KCTD10, KCTD11, KCTD13, KCTD14, KCTD15, KCTD16, KCTD17, KCTD18, KCTD19,
KCTD2, KCTD20, KCTD21, KCTD3, KCTD4, KCTD5, KCTD7, KCTD9, KDELR1, KDF1, KDM1A, KDM1B, KDM2A, KDM2B, KDM3A, KDM3B, KDM4B, KDM4C, KDM4D, KDM5A, KDM5B, KDM5C, KDM6A, KDM6B, KDM7A,
KDM8, KDR, KDSR, KEAP1, KGD4, KHDC1, KHDC4, KHDRBS1, KHDRBS3, KHK, KHNYN, KHSRP, KIAA0232, KIAA0319, KIAA0319L, KIAA0513, KIAA0586, KIAA0753, KIAA1143, KIAA1191, KIAA1217, KIAA1328, KIAA1549, KIAA1586, KIAA1671,
KIAA1755, KIAA2012, KICS2, KIDINS220, KIF11, KIF12, KIF13A, KIF13B, KIF14, KIF15, KIF16B, KIF17, KIF18B, KIF1B, KIF1C, KIF20A, KIF20B, KIF21A, KIF22, KIF23, KIF26A, KIF26B, KIF27, KIF2A, KIF3A,
KIF3B, KIF6, KIF9, KIFAP3, KIFBP, KIFC1, KIFC2, KIFC3, KIN, KIRREL1, KIRREL3, KITLG, KIZ, KL, KLB, KLC1, KLC2, KLC4, KLF10, KLF11, KLF13, KLF16, KLF3, KLF4, KLF5,
KLF6, KLF7, KLHDC10, KLHDC2, KLHDC3, KLHDC4, KLHDC7A, KLHDC8B, KLHL11, KLHL12, KLHL13, KLHL17, KLHL18, KLHL2, KLHL20, KLHL21, KLHL22, KLHL23, KLHL25, KLHL26, KLHL27, KLHL28, KLHL3, KLHL31, KLHL32,
KLHL33, KLHL35, KLHL36, KLHL38, KLHL4, KLHL40, KLHL41, KLHL42, KLHL5, KLHL7, KLHL8, KLK1, KLK10, KLK5, KLK6, KLK8, KLKB1, KLLN, KLRD1, KLRG1, KLRK1, KMO, KMT2A, KMT2B, KMT2C,
KMT2D, KMT2E, KMT5A, KMT5B, KMT5C, KNG1, KNL1, KNSTRN, KNTC1, KPNA1, KPNA2, KPNA3, KPNA4, KPNA5, KPNA6, KPNA7, KPNB1, KPTN, KRABD1, KRABD2, KRABD3, KRABD4, KRAS, KRCC1, KREMEN2,
KRIT1, KRR1, KRT10, KRT10-AS1, KRT13, KRT14, KRT15, KRT16, KRT17, KRT18, KRT19, KRT2, KRT23, KRT38, KRT4, KRT5, KRT6A, KRT7, KRT79, KRT8, KRT80, KRT81, KRT83, KRT86, KRTAP10-4,
KRTAP12-2, KRTAP2-3, KRTAP2-4, KRTAP20-1, KRTAP23-1, KRTAP29-1, KRTAP3-1, KRTAP3-2, KRTAP4-5, KRTAP4-6, KRTAP4-9, KRTAP5-10, KRTAP5-2, KRTAP5-7, KRTCAP2, KRTCAP3, KSR1, KSR2, KTN1, KXD1, KY, KYAT1, KYAT3, KYNU, L1CAM,
L1TD1, L2HGDH, L3HYPDH, L3MBTL1, L3MBTL3, LACTB, LACTB2, LAD1, LAIR1, LAMA1, LAMA2, LAMA3, LAMA4, LAMA5, LAMB1, LAMB2, LAMB3, LAMB4, LAMC1, LAMC2, LAMC3, LAMP1, LAMP2, LAMP3, LAMTOR1,
LAMTOR2, LAMTOR3, LAMTOR4, LAMTOR5, LANCL1, LANCL2, LANCL3, LAPTM4A, LAPTM4B, LARGE2, LARP1, LARP1B, LARP4, LARP4B, LARP6, LARP7, LARS1, LARS2, LAS1L, LASP1, LAT2, LATS1, LATS2, LBH, LBHD1,
LBP, LBX1, LBX2, LCA5, LCA5L, LCAT, LCE2A, LCK, LCLAT1, LCMT1, LCMT2, LCN12, LCN15, LCN2, LCN6, LCN9, LCOR, LCORL, LCP2, LCTL, LDAF1, LDAH, LDB1, LDB2, LDB3,
LDHA, LDHB, LDHD, LDLR, LDLRAD4, LEAP2, LEF1, LEFTY1, LEKR1, LEMD1, LEMD2, LEMD3, LENG1, LENG8, LEO1, LEPR, LEPROT, LEPROTL1, LETM1, LETM2, LETMD1, LFNG, LGALS1, LGALS3, LGALS3BP,
LGALS8, LGALS9, LGALS9C, LGALSL, LGI1, LGMN, LGR4, LGR5, LGR6, LHCGR, LHFPL4, LHFPL5, LHFPL7, LHPP, LHX1, LHX2, LHX3, LHX9, LIAS, LIAT1, LIF, LIFR, LIG1, LIG3, LIG4,
LILRB4, LIM2, LIMA1, LIMCH1, LIMD1, LIME1, LIMK1, LIMK2, LIMS1, LIMS2, LIN28A, LIN37, LIN52, LIN54, LIN7A, LIN7B, LIN7C, LIN9, LINC02914, LINC02961, LINC03043, LINGO1, LINGO3, LINS1, LIPA,
LIPE, LIPT1, LIPT2, LITAF, LITAFD, LLGL2, LLPH, LMAN1, LMAN1L, LMAN2, LMAN2L, LMBR1, LMBR1L, LMBRD1, LMBRD2, LMCD1, LMF1, LMF2, LMLN, LMNA, LMNB1, LMNB2, LMNTD1, LMNTD2, LMO3,
LMO4, LMO7, LMO7DN, LMOD1, LMTK1, LMTK2, LMTK3, LMX1B, LNP1, LNPEP, LNX1, LNX2, LOC100505841, LOC102723971, LOC112694756, LOC402624, LOC441493, LOC645967, LONP1, LONP2, LONRF1, LONRF3, LOX, LOXL1, LOXL2,
LOXL3, LOXL4, LPAR1, LPAR2, LPAR4, LPAR5, LPAR6, LPCAT1, LPCAT3, LPCAT4, LPGAT1, LPIN1, LPIN2, LPIN3, LPP, LPXN, LRATD2, LRBA, LRCH1, LRCH4, LRFN1, LRFN3, LRFN4, LRG1, LRIG1,
LRIG2, LRIG3, LRMDA, LRP1, LRP10, LRP12, LRP2, LRP2BP, LRP3, LRP4, LRP5, LRP6, LRP8, LRPAP1, LRPPRC, LRR1, LRRC1, LRRC14, LRRC15, LRRC2, LRRC20, LRRC23, LRRC25, LRRC27, LRRC28,
LRRC36, LRRC37A3, LRRC37B, LRRC4, LRRC40, LRRC41, LRRC42, LRRC45, LRRC46, LRRC47, LRRC49, LRRC52, LRRC56, LRRC57, LRRC58, LRRC59, LRRC61, LRRC70, LRRC71, LRRC75A, LRRC75B, LRRC8A, LRRC8B, LRRC8C, LRRC8D,
LRRC8E, LRRCC1, LRRD1, LRRFIP1, LRRFIP2, LRRIQ1, LRRK1, LRRN1, LRRN2, LRRN3, LRRN4, LRRN4CL, LRRTM3, LRSAM1, LRTM2, LRTOMT, LRWD1, LSAMP, LSM1, LSM10, LSM11, LSM12, LSM14A, LSM14B, LSM2,
LSM3, LSM4, LSM5, LSM6, LSM7, LSM8, LSMEM1, LSMEM2, LSP1, LSR, LSS, LST1, LTA, LTA4H, LTAP1, LTB4R, LTB4R2, LTBP1, LTBP3, LTBP4, LTBR, LTN1, LTO1, LTV1, LUC7L,
LUC7L2, LUC7L3, LURAP1L, LUZP1, LY6D, LY6E, LY6G5C, LY6G6D, LY6G6E, LY6K, LY75, LY96, LYAR, LYN, LYPD1, LYPD5, LYPD6B, LYPLA1, LYPLA2, LYPLAL1, LYRM1, LYRM2, LYRM4, LYRM9, LYSET,
LYSMD1, LYSMD2, LYSMD4, LYST, LYZ, LYZL6, LZIC, LZTFL1, LZTR1, LZTS2, LZTS3, M1AP, M6PR, MAB21L1, MAB21L2, MAB21L3, MAB21L4, MACC1, MACF1, MACIR, MACROD1, MACROD2, MACROH2A1, MACROH2A2, MAD1L1,
MAD2L1, MAD2L1BP, MAD2L2, MADCAM1, MADD, MAEA, MAF, MAF1, MAFA, MAFB, MAFF, MAFG, MAFK, MAG, MAGEA11, MAGED1, MAGED2, MAGEF1, MAGI1, MAGI2, MAGIX, MAGOH, MAGOHB, MAIP1, MAJIN,
MAK16, MAL2, MALL, MALSU1, MALT1, MAMDC2, MAML1, MAML2, MAML3, MAMSTR, MAN1A1, MAN1A2, MAN1B1, MAN1C1, MAN2A1, MAN2A2, MAN2B1, MAN2C1, MANBAL, MANEA, MANEAL, MANF, MANSC1, MAOA, MAOB,
MAP1B, MAP1LC3B, MAP1LC3B2, MAP1S, MAP2K1, MAP2K2, MAP2K3, MAP2K4, MAP2K5, MAP2K6, MAP2K7, MAP3K10, MAP3K11, MAP3K12, MAP3K13, MAP3K2, MAP3K20, MAP3K21, MAP3K3, MAP3K4, MAP3K7, MAP3K7CL, MAP3K8, MAP3K9, MAP4,
MAP4K1, MAP4K2, MAP4K3, MAP4K4, MAP4K5, MAP6D1, MAP7D1, MAP7D2, MAP7D3, MAPDA, MAPK1, MAPK10, MAPK11, MAPK13, MAPK14, MAPK15, MAPK1IP1L, MAPK3, MAPK6, MAPK7, MAPK8, MAPK8IP1, MAPK8IP2, MAPK8IP3, MAPK9,
MAPKAP1, MAPKAPK3, MAPKAPK5, MAPKBP1, MAPRE2, MAPRE3, MAPT, MARCHF10, MARCHF2, MARCHF3, MARCHF4, MARCHF5, MARCHF6, MARCHF7, MARCHF8, MARCHF9, MARCKSL1, MARF1, MARK1, MARK2, MARK3, MARK4, MARS1, MARS2, MARVELD1,
MARVELD2, MARVELD3, MASP1, MASP2, MAST1, MAST3, MAST4, MASTL, MAT1A, MAT2A, MAT2B, MATCAP1, MATCAP2, MATK, MATN1, MATN2, MATN3, MATR3, MAU2, MAVS, MAX, MAZ, MBD1, MBD2, MBD3,
MBD3L1, MBD4, MBD5, MBD6, MBIP, MBL2, MBLAC1, MBLAC2, MBNL1, MBNL2, MBNL3, MBOAT2, MBOAT7, MBP, MBTD1, MBTPS1, MBTPS2, MC3R, MC5R, MCAM, MCAT, MCC, MCCC1, MCCC2, MCEE,
MCF2, MCF2L, MCF2L2, MCFD2, MCHR2, MCL1, MCM10, MCM2, MCM3, MCM3AP, MCM4, MCM5, MCM7, MCM8, MCM9, MCMBP, MCMDC2, MCOLN1, MCPH1, MCRIP1, MCRIP2, MCRS1, MCTP1, MCTP2, MCTS1,
MCU, MCUB, MCUR1, MDC1, MDFI, MDGA1, MDH1, MDH1B, MDH2, MDK, MDM2, MDM4, MDN1, MDP1, ME2, ME3, MEA1, MEAF6, MEAK7, MECOM, MECP2, MECR, MED1, MED10, MED11,
MED12L, MED13, MED13L, MED14, MED15, MED16, MED17, MED18, MED19, MED20, MED21, MED22, MED23, MED24, MED25, MED26, MED27, MED28, MED29, MED30, MED31, MED4, MED6, MED8, MED9,
MEF2A, MEF2B, MEF2C, MEF2D, MEFV, MEGF10, MEGF6, MEGF8, MEGF9, MEI1, MEIG1, MEIOB, MEIS1, MEIS2, MEIS3, MELK, MELTF, MEMO1, MEN1, MEOX1, MEPCE, MERTK, MESD, MESP1, MEST,
METAP1, METAP1D, METAP2, METRN, METRNL, METTL1, METTL13, METTL14, METTL15, METTL16, METTL17, METTL18, METTL21A, METTL23, METTL24, METTL25, METTL25B, METTL26, METTL2A, METTL2B, METTL3, METTL4, METTL5, METTL6, METTL8,
METTL9, MEX3A, MEX3B, MEX3C, MEX3D, MFAP1, MFAP2, MFAP3, MFAP3L, MFAP4, MFAP5, MFF, MFGE8, MFHAS1, MFN2, MFNG, MFSD1, MFSD11, MFSD12, MFSD2B, MFSD6, MFSD8, MGA, MGAT1, MGAT2,
MGAT3, MGAT4A, MGAT4B, MGAT4C, MGAT5, MGLL, MGME1, MGP, MGRN1, MGST1, MGST2, MGST3, MIA2, MIB1, MIB2, MICAL1, MICAL2, MICAL3, MICALL1, MICALL2, MICB, MICOS10, MICOS10-NBL1, MICOS13, MICU2,
MICU3, MID1, MID1IP1, MID2, MIDN, MIEF1, MIEF2, MIEN1, MIER1, MIER2, MIER3, MIF, MIF4GD, MIGA1, MIGA2, MIIP, MILR1, MIMS1, MIMS2, MINDY1, MINDY2, MINDY4, MINK1, MINPP1, MIOS,
MIOX, MIPEP, MIPOL1, MIR1915HG, MIR9-1HG, MIS12, MIS18A, MIS18BP1, MISFA, MISO1, MISP3, MITD1, MITF, MIX23, MIXL1, MKI67, MKKS, MKLN1, MKNK1, MKNK2, MKRN1, MKRN2, MKRN2OS, MKRN3, MLC1,
MLEC, MLF1, MLF2, MLH1, MLH3, MLIP, MLLT1, MLLT10, MLLT3, MLLT6, MLPH, MLST8, MLX, MLXIP, MLXIPL, MLYCD, MMAA, MMAB, MMACHC, MMADHC, MMD, MME, MMP10, MMP11, MMP14,
MMP15, MMP19, MMP24OS, MMP28, MMRN1, MMRN2, MMS19, MMS22L, MMUT, MN1, MNAT1, MND1, MNMIP1, MNT, MNX1, MOAP1, MOB1A, MOB3A, MOB3B, MOB4, MOCOS, MOCS3, MOGAT1, MOGAT3, MOGS,
MOK, MON1A, MON2, MORC3, MORC4, MORF4L1, MORF4L2, MORN1, MORN5, MOSMO, MOSPD2, MOSPD3, MOV10, MOV10L1, MPC1, MPC2, MPDU1, MPDZ, MPG, MPHOSPH10, MPHOSPH6, MPHOSPH8, MPHOSPH9, MPI, MPIG6B,
MPLKIP, MPND, MPP1, MPP3, MPP4, MPP7, MPPE1, MPPED1, MPPED2, MPRIP, MPST, MPV17, MPZ, MPZL1, MPZL2, MRAS, MRC2, MRE11, MREG, MRFAP1, MRGBP, MRGPRF, MRGPRX2, MRGPRX4, MRI1,
MRM1, MRM2, MRNIP, MRO, MROH1, MROH2B, MROH6, MROH7, MROH8, MRPL1, MRPL10, MRPL11, MRPL12, MRPL13, MRPL14, MRPL15, MRPL16, MRPL17, MRPL18, MRPL19, MRPL2, MRPL20, MRPL21, MRPL24, MRPL27
